calcium-induced calcium release activity
Sus scrofa, Gene Ontology annotations

Enables transmembrane transfer of calcium ions from an intracellular store to the cytosol on induction by increased calcium concentration.

Identifier: GO:0048763
Parent terms: is a intracellularly gated calcium channel activity
Child terms with annotated genes: ryanodine-sensitive calcium-release channel activity (3)
Aspect: molecular function
Evidence codes: IEA electronic annotation

Genes annotated directly (3):
- BNIP1 (BCL2 interacting protein 1): enables, IEA
- RYR2 (ryanodine receptor 2): enables, IEA
- RYR1 (ryanodine receptor 1): enables, IEA

Further genes annotated to more specific terms (1):
- RYR3 (ryanodine receptor 3)
